intestinal absorption
Caenorhabditis elegans, Gene Ontology annotations

A process in which nutrients are taken up from the contents of the intestine.

Identifier: GO:0050892
Parent terms: is a digestive system process
Child terms with annotated genes: intestinal lipid absorption (2)
Aspect: biological process
Evidence codes: IMP mutant phenotype

Genes annotated directly (1):
- dss-1 (putative 26S proteasome complex subunit dss-1): involved in, IMP PMID:18471277

Further genes annotated to more specific terms (2):
ncr-1, ncr-2
